Transforming Growth Factor Beta
Homo sapiens, Enrichr library PhenGenI Association 2021

Set type: genes mapped to variants associated with a trait
Resource: https://www.ncbi.nlm.nih.gov/gap/phegeni

Genes (61):
- RAB11FIP2 (RAB11 family interacting protein 2)
- HERPUD2 (HERPUD family member 2)
- IGLL4P (immunoglobulin lambda like polypeptide 4, pseudogene)
- GAS7 (growth arrest specific 7)
- ACTN4P1 (actinin alpha 4 pseudogene 1)
- GNAI1 (G protein subunit alpha i1)
- ST13P20 (ST13, Hsp70 interacting protein pseudogene 20)
- FBXO15 (F-box protein 15)
- TSPAN5 (tetraspanin 5)
- SNRPBP1 (small nuclear ribonucleoprotein polypeptides B and B1 pseudogene 1)
- HR (HR lysine demethylase and nuclear receptor corepressor)
- LRP1B (LDL receptor related protein 1B)
- LCN8 (lipocalin 8)
- ARF4P5 (ARF GTPase 4 pseudogene 5)
- RNA5SP404 (RNA, 5S ribosomal pseudogene 404)
- ENPP1 (ectonucleotide pyrophosphatase/phosphodiesterase 1)
- KRT86 (keratin 86)
- FNDC3A (fibronectin type III domain containing 3A)
- MARCHF3 (membrane associated ring-CH-type finger 3)
- HNRNPA1P60 (heterogeneous nuclear ribonucleoprotein A1 pseudogene 60)
- CDK5R2 (cyclin dependent kinase 5 regulatory subunit 2)
- CCN2 (cellular communication network factor 2)
- LMNB1 (lamin B1)
- RPL21P119 (ribosomal protein L21 pseudogene 119)
- DAPL1 (death associated protein like 1)
- EMX2 (empty spiracles homeobox 2)
- CTR9 (CTR9 component of Paf1/RNA polymerase II complex)
- LINC00608 (long independently transcribed non-coding RNA 608)
- BCL6 (BCL6 transcription repressor)
- EEF1A1P37 (eukaryotic translation elongation factor 1 alpha 1 pseudogene 37)
- IRAG1 (inositol 1,4,5-triphosphate receptor associated 1)
- DLEU7 (deleted in lymphocytic leukemia 7)
- RBMS3-AS3 (RBMS3 antisense RNA 3)
- PSME2P2 (proteasome activator subunit 2 pseudogene 2)
- USH2A (usherin)
- TSEN2P1 (tRNA splicing endonuclease subunit 2 pseudogene 1)
- KRT81 (keratin 81)
- CEP85 (centrosomal protein 85)
- CUL9 (cullin 9)
- TBX20 (T-box transcription factor 20)
- CELA1 (chymotrypsin like elastase 1)
- RPS17P15 (ribosomal protein S17 pseudogene 15)
- SYN3 (synapsin III)
- PSMC1P11 (proteasome 26S subunit, ATPase 1 pseudogene 11)
- MESTP4 (mesoderm specific transcript pseudogene 4)
- LPP-AS2 (LPP antisense RNA 2)
- DLC1 (DLC1 Rho GTPase activating protein)
- CSMD3 (CUB and Sushi multiple domains 3)
- LOC101927121
- HAVCR1P2 (hepatitis A virus cellular receptor 1 pseudogene 2)
- CNTNAP2 (contactin associated protein 2)
- RPL9P19 (ribosomal protein L9 pseudogene 19)
- IL4R (interleukin 4 receptor)
- RPL34P26 (ribosomal protein L34 pseudogene 26)
- GABBR2 (gamma-aminobutyric acid type B receptor subunit 2)
- SLC9A3P2 (solute carrier family 9 member 3 pseudogene 2)
- POU2AF2 (POU class 2 homeobox associating factor 2)
- ADAM29 (ADAM metallopeptidase domain 29)
- ECI2 (enoyl-CoA delta isomerase 2)
- MIR548AV (microRNA 548av)
- GAPDHP68 (glyceraldehyde 3 phosphate dehydrogenase pseudogene 68)
